# flavonoid metabolic process

Organism: Homo sapiens
Source: Gene Ontology annotations
Aspect: biological process
Evidence codes: IDA direct assay; IEA electronic annotation

The chemical reactions and pathways involving flavonoids, a group of water-soluble phenolic derivatives containing a flavan skeleton including flavones, flavonols and flavanoids, and anthocyanins.

Genes annotated directly (10):
- CYP1A1 (cytochrome P450 family 1 subfamily A member 1): involved in, IEA
- SULT1A1 (sulfotransferase family 1A member 1): involved in, IDA PMID:20056724
- SULT1A3 (sulfotransferase family 1A member 3): involved in, IDA PMID:20056724
- SULT1B1 (sulfotransferase family 1B member 1): involved in, IDA PMID:20056724
- SULT1C4 (sulfotransferase family 1C member 4): involved in, IDA PMID:28222028
- UGT1A1 (UDP glucuronosyltransferase family 1 member A1): involved in, IDA (part of xenobiotic metabolic process) PMID:20056724
- UGT1A3 (UDP glucuronosyltransferase family 1 member A3): involved in, IDA (part of xenobiotic metabolic process) PMID:20056724
- UGT1A7 (UDP glucuronosyltransferase family 1 member A7): involved in, IDA (part of xenobiotic metabolic process) PMID:20056724
- UGT1A8 (UDP glucuronosyltransferase family 1 member A8): involved in, IDA (part of xenobiotic metabolic process) PMID:20056724
- UGT1A9 (UDP glucuronosyltransferase family 1 member A9): involved in, IDA (part of xenobiotic metabolic process) PMID:20056724

Further genes annotated to more specific terms (5):
- UGT1A6 (UDP glucuronosyltransferase family 1 member A6)
- UGT1A5 (UDP glucuronosyltransferase family 1 member A5)
- LCT (lactase)
- UGT1A4 (UDP glucuronosyltransferase family 1 member A4)
- UGT1A10 (UDP glucuronosyltransferase family 1 member A10)

Identifier: GO:0009812
Synonyms: flavonoid metabolism
Parent terms: is a metabolic process
Child terms with annotated genes: flavonoid catabolic process (1); flavone metabolic process (10)
